transposable element silencing by piRNA-mediated heterochromatin formation
Mus musculus, Gene Ontology annotations

A transposable element silencing mechanism in which a Piwi-associated RNA (piRNA) triggers heterochromatin assembly. Heterochromatin is a chromatin conformation that is refractory to transcription.

Identifier: GO:0141006
Parent terms: is a piRNA-mediated heterochromatin formation; is a transposable element silencing by heterochromatin formation
Aspect: biological process
Evidence codes: IMP mutant phenotype

Genes annotated directly (6):
- Piwil1 (piwi-like RNA-mediated gene silencing 1): involved in, IMP PMID:22121019
- Piwil2 (piwi-like RNA-mediated gene silencing 2): acts upstream of positive effect, IMP PMID:23706823
- Spocd1 (SPOC domain containing 1): involved in, IMP PMID:32674113
- Dnmt3c (DNA methyltransferase 3C): involved in, IMP PMID:27856912
- Tdrd9 (tudor domain containing 9): involved in, IMP PMID:28633017
- Ddx4 (DEAD box helicase 4): acts upstream of positive effect, IMP PMID:28633017
